chloride:bicarbonate antiporter activity
Gallus gallus, Gene Ontology annotations

Enables the transfer of a solute or solutes from one side of a membrane to the other according to the reaction: chloride(in) + HCO3-(out) = chloride(out) + HCO3-(in).

Identifier: GO:0140900
Synonyms: bicarbonate:chloride antiporter activity; chloride:hydrogencarbonate antiporter activity
Parent terms: is a solute:inorganic anion antiporter activity; is a chloride transmembrane transporter activity; is a bicarbonate:monoatomic anion antiporter activity
Child terms with annotated genes: sodium,bicarbonate:chloride antiporter activity (3)
Aspect: molecular function
Evidence codes: IBA biological aspect of ancestor; IEA electronic annotation; ISS sequence or structural similarity

Genes annotated directly (7):
- SLC26A6 (solute carrier family 26 member 6): enables, IBA; IEA
- SLC4A1 (solute carrier family 4 member 1): enables, IBA; IEA; ISS
- SLC4A9 (solute carrier family 4 member 9): enables, IEA
- SLC26A3 (solute carrier family 26 member 3): enables, IBA; IEA
- SLC26A11 (solute carrier family 26 member 11): enables, IEA
- SLC26A7 (solute carrier family 26 member 7): enables, IEA
- SLC26A4 (solute carrier family 26 member 4): enables, IBA; IEA

Genes annotated directly: enables, IBA (8):
- SLC26A8 (solute carrier family 26 member 8)
- SLC26A9 (solute carrier family 26 member 9)
- SLC4A2 (solute carrier family 4 member 2)
- SLC4A3 (solute carrier family 4 member 3)
- SLC26A2 (solute carrier family 26 member 2)
- SLC26A5 (solute carrier family 26 member 5)
- SLC26A1 (solute carrier family 26 member 1)
- LOC100859549 (sulfate transporter-like)

Further genes annotated to more specific terms (2):
SLC4A10, SLC4A8
